ZNF385A human tf ARCHS4 coexpression
Homo sapiens, Enrichr library ARCHS4 TFs Coexp

Set type: genes whose expression correlates most with the named gene across public RNA-seq samples
Resource: http://amp.pharm.mssm.edu/archs4

Genes (299):
ABCA4, ABCD1, ABR, ACP5, ADA2, ADAM8, ADAP2, ADCY7, ADGRE2, AGAP3, AIPL1, AOAH, AP1B1, AP5B1, ARAP1, ARHGAP27, ARHGAP30, ARHGAP4, ARHGEF11, ARHGEF2, ARL8A, ARR3, ARRB2, ATP6V0C, ATP6V1B2,
BCL3, C19orf38, C1QA, C1QC, C3AR1, C5AR1, CAMK1, CAMTA2, CAPG, CARD9, CCR1, CCR5, CD14, CD163, CD300C, CD300LB, CD4, CD68, CD86, CEBPB, CFP, CHMP4B, CHST11, CIC, CLCN7,
CMKLR1, COTL1, CREG1, CSF1R, CSK, CST3, CSTB, CTDSP1, CTSB, CTSD, CTSH, CTSL, CTSS, CTSZ, CXCL16, CYBA, CYBB, CYTH4, DENND4B, DGKZ, DNAJC5, DOK3, DPP7, DRD4, EFHD2,
EHBP1L1, EMILIN2, EML3, ENG, FBRS, FCER1G, FCGR2B, FCGR2C, FCGRT, FCN1, FERMT3, FGR, FKBP15, FMNL1, FOSL2, FPR3, FTL, FUCA1, GAA, GM2A, GMIP, GNAI2, GNAT1, GNB2, GPR68,
GPR84, GPSM3, GRB2, GRINA, GRK1, GRK2, GRN, GUCA1A, GUCA1B, GUCA1C, HCK, HK3, IFI30, IFNGR2, IL10RA, IL17RA, IMPDH1, IMPG1, IQSEC1, IRF5, ITGAM, ITGAX, ITGB2, ITPK1, KCNAB2,
KCNK13, KCNQ1, KCNV2, KDM6B, KIAA0930, KLF16, LAMP1, LAPTM5, LFNG, LGALS9, LGMN, LILRA1, LILRA6, LILRB1, LILRB2, LILRB3, LILRB4, LILRB5, LRCH4, LRRC25, LSP1, LST1, MAFB, MAN2B1, MAP3K11,
MAP7D1, MAPKAPK2, MED15, METRNL, MGAT1, MINK1, MMP19, MMP9, MPEG1, MS4A4A, MS4A7, MYD88, MYO1F, MYO9B, NCF2, NFAM1, NINJ1, NLRC4, NOD2, NPC2, NPL, NRL, NRROS, NUCB1, OGFR,
OSCAR, PARVG, PCARE, PDE4A, PDE6G, PDE6H, PFKFB3, PHC2, PI4K2A, PIK3R5, PILRA, PIP5K1C, PITPNM1, PLA2G7, PLAUR, PLCB2, PLCH2, PLD3, PLEKHM1, PLEKHM2, PLEKHO1, PLEKHO2, PNPLA6, PPARD, PPM1M,
PPP1R12C, PPP1R18, PPP1R9B, PRKACA, PRKCD, PRPH2, PSAP, PSTPIP1, PTAFR, RAB20, RAB35, RAB5C, RAB7B, RALGDS, RAPGEF1, RARA, RBP3, RCVRN, RDH12, RELT, RHO, RHOG, RIN3, RIPOR1, RNF19B,
RNPEPL1, ROM1, RPS6KA1, RS1, RXRA, SAMHD1, SBNO2, SECTM1, SEMA4A, SEMA6B, SH3BP1, SH3BP2, SIGLEC1, SIGLEC14, SIGLEC7, SIGLEC9, SIRPB2, SLAMF8, SLC11A1, SLC15A3, SLC16A3, SLC31A2, SLC37A2, SLC43A2, SLC46A2,
SLC49A3, SLC6A6, SPI1, SRC, STAB1, STK40, STX11, STXBP2, TBXAS1, TCIRG1, TFE3, TGFB1, THEMIS2, TICAM1, TLE5, TLR2, TMEM127, TNFAIP2, TNFRSF14, TNFRSF1B, TNFSF12, TNFSF13, TNIP1, TNK2, TOM1,
TPP1, TREM2, TRPM2, TSC22D4, TYMP, TYROBP, UNC119, UNC93B1, USF2, VASP, VAV1, VPS37C, VSIG4, VSIR, WAS, WBP2, WDR81, WDTC1, ZBTB7B, ZMYND15, ZNF316, ZNF710, ZNF865, ZYX
